Disease: DNAJB4-related distal myopathy
Species: Homo sapiens
Database: Orphanet rare diseases and associated genes
Identifier: ORPHA:700170
Parent terms: is a Autosomal dominant distal myopathy; is a Myofibrillar myopathy

Associated genes (1):
- DNAJB4 (DnaJ heat shock protein family (Hsp40) member B4): disease-causing germline mutation(s), PMID:39468638
